# dATP diphosphatase activity

Organism: Xenopus tropicalis
Source: Gene Ontology annotations
Aspect: molecular function
Evidence codes: IEA electronic annotation

Catalysis of the reaction: dATP + H2O = dAMP + H+ + diphosphate.

Genes annotated directly (1):
- nudt1 (nudix hydrolase 1): enables, IEA

Identifier: GO:0008828
Synonyms: 2-hydroxy-(d)ATP pyrophosphatase activity; 2-hydroxy-(deoxy)adenosine-triphosphate pyrophosphatase activity; dATP pyrophosphohydrolase activity
Parent terms: is a nucleoside triphosphate diphosphatase activity
